regulation of protein phosphorylation (GO:0001932)
Caenorhabditis elegans, WormEnrichr library GO Biological Process 2018

Set type: genes annotated to a Gene Ontology biological process

Genes (34):
- pptr-2 (Serine/threonine protein phosphatase 2A regulatory subunit)
- isp-1 (Cytochrome b-c1 complex subunit Rieske, mitochondrial)
- sig-7 (Peptidyl-prolyl cis-trans isomerase sig-7)
- pie-1 (Pharynx and intestine in excess protein 1)
- tig-2 (TGF-beta family profile domain-containing protein)
- max-2 (Serine/threonine-protein kinase max-2;non-specific serine/threonine protein kinase)
- F25B5.5 (CDK5RAP1-like protein)
- kars-1 (Lysine--tRNA ligase)
- pptr-1 (Serine/threonine-protein phosphatase 2A regulatory subunit pptr-1)
- cyb-1 (G2/mitotic-specific cyclin-B1)
- unc-129 (BMP-like protein unc-129)
- mlk-1 (Mitogen-activated protein kinase kinase kinase mlk-1)
- clk-1 (NADPH-dependent 3-demethoxyubiquinone 3-hydroxylase, mitochondrial)
- cam-1 (Tyrosine-protein kinase receptor cam-1)
- pak-2 (Serine/threonine-protein kinase pak-2)
- mig-2 (Ras-related C3 botulinum toxin substrate 1;Signal recognition particle protein)
- gcn-2 (Eukaryotic translation initiation factor 2-alpha kinase gcn-2)
- scd-2 (ALK tyrosine kinase receptor homolog scd-2)
- prmt-1 (Protein arginine N-methyltransferase 1)
- W03A5.1 (Protein kinase domain-containing protein)
- daf-7 (Dauer larva development regulatory growth factor daf-7)
- dbl-1 (Protein dbl-1)
- pak-1 (Serine/threonine-protein kinase pak-1)
- daf-2 (Insulin-like receptor subunit beta;Protein kinase domain-containing protein;receptor protein-tyrosine kinase)
- epg-7 (Autophagy-related protein 11 C-terminal domain-containing protein)
- vhp-1 (Tyrosine-protein phosphatase vhp-1;protein-tyrosine-phosphatase)
- tlf-1 (TATA box-binding protein-like 1)
- gsp-1 (Serine/threonine-protein phosphatase PP1-alpha)
- tig-3 (TGF-beta family profile domain-containing protein)
- rack-1 (Small ribosomal subunit protein RACK1)
- lars-1 (Leucine--tRNA ligase)
- cyb-3 (G2/mitotic-specific cyclin-B3)
- pek-1 (Eukaryotic translation initiation factor 2-alpha kinase pek-1)
- wrm-1 (Armadillo repeat-containing protein wrm-1)
